# chlamydophila

Organism: Homo sapiens
Source: Harmonizome dataset GeneRIF Biological Term Annotations
Set type: biological term
Association: gene-biological term associations from literature-supported statements describing functions of genes
Measurement: association by literature curation

Genes (16):
HLA-A ICAM1 TLR2 SLPI DEFB4A BIRC3 VEGFA CCL20 RAF1 IGKV@ IGLV@ ADD1 G3BP1 TNF TLR4 NFKB1
